Organism: Mus musculus
Source: MSigDB 2026.2.Mm, Mammalian Phenotype Ontology

Members (17):
Angptl6, C2cd5, Cav1, Gadd45g, Grk5, Hrh3, Kcnab2, Lepr, Lmna, Nhlh2, Opn3, Prkn, Prlh, Pth2r, Selenov, Stat6, Thra

Set: MP_DECREASED_CORE_BODY_TEMPERATURE
reduced degree of heat natural to the internal center of a living being
Exact source: MP:0011014
